Organism: Mus musculus
Source: Enrichr library CORUM
Set type: subunits of a protein complex or assembly
Resource: http://mips.helmholtz-muenchen.de/genre/proj/corum/

Genes (62):
- Bop1 (block of proliferation 1)
- Cebpz (CCAAT/enhancer binding protein zeta)
- Ddx21 (DExD box helicase 21)
- Ddx24 (DEAD box helicase 24)
- Ddx27 (DEAD box helicase 27)
- Ddx5 (DEAD box helicase 5)
- Ddx56 (DEAD box helicase 56)
- Dhx15 (DEAH-box helicase 15)
- Drc4 (dynein regulatory complex subunit 4)
- Ebna1bp2 (EBNA1 binding protein 2)
- Eef1g (eukaryotic translation elongation factor 1 gamma)
- Fbl (fibrillarin)
- Fn1 (fibronectin 1)
- Ftsj3 (FtsJ RNA 2'-O-methyltransferase 3)
- Gm11539 (predicted gene 11539)
- Gm13641 (predicted gene 13641)
- Gm14165 (predicted gene 14165)
- Gm15427 (predicted pseudogene 15427)
- Gm15501 (predicted pseudogene 15501)
- Gm16433 (predicted gene 16433)
- Gm4859 (predicted gene 4859)
- Gm4879 (predicted pseudogene 4879)
- Gm4959 (predicted gene 4959)
- Gm5067 (predicted gene 5067)
- GM5613
- Gm5835 (predicted gene 5835)
- Gm6883 (predicted gene 6883)
- Gm7159 (predicted gene 7159)
- Gm7863 (predicted gene 7863)
- Gm8253 (predicted gene 8253)
- Gm8960 (predicted gene 8960)
- Gnl2 (guanine nucleotide binding protein nucleolar 2)
- Gtpbp4 (GTP binding protein 4)
- LOC100049084
- LOC100133692
- LOC638236
- LOC675377
- Mnd1 (meiotic nuclear divisions 1)
- Mrto4-ps1 (mRNA turnover 4, pseudogene 1)
- Mybbp1a (MYB binding protein (P160) 1a)
- Nifk (nucleolar protein interacting with the FHA domain of MKI67)
- Nop2 (NOP2 nucleolar protein)
- Nop56 (NOP56 ribonucleoprotein)
- Nop58 (NOP58 ribonucleoprotein)
- Nucleolin (nucleolin multifunctional protein)
- Pes1 (pescadillo ribosomal biogenesis factor 1)
- Pin4 (peptidyl-prolyl cis/trans isomerase, NIMA-interacting, 4 (parvulin))
- Rbm28 (RNA binding motif protein 28)
- Rpf2 (ribosome production factor 2 homolog)
- RPL10AP6
- RPL10P6
- Rpl14 (ribosomal protein L14)
- Rpl19-ps4 (ribosomal protein L19, pseudogene 4)
- Rpl5-ps2 (ribisomal protein L5, pseudogene 2)
- Rps3 (ribosomal protein S3)
- Rps6-ps4 (ribosomal protein S6, pseudogene 4)
- Rps9 (ribosomal protein S9)
- Rrp1 (ribosomal RNA processing 1)
- Rsl1d1 (ribosomal L1 domain containing 1)
- Tpx2 (TPX2, microtubule-associated)
- Tuba1b (tubulin, alpha 1B)
- Tubb5 (tubulin, beta 5 class I)

Gene list: Parvulin-associated pre-rRNP complex (mouse)
